Gene list: Enlarged Ovary (MP:0004832)
Species: Mus musculus
Database: Enrichr library KOMP2 Mouse Phenotypes 2022
Set type: genes associated with a phenotype
Resource: https://www.mousephenotype.org/

Genes (29):
Alas1, Atp11b, Btg1, Chic2, Crabp1, Dele1, Disp3, Efcab5, Entr1, Fmo3, Fsd2, Gna15, Gnptab, Lamtor1, Maf, Mllt10, Nnmt, Nol3, Pdss1, Pja1, Shank1, Slitrk2, Spata46, Spred3, Spz1,
Tbl1xr1, Thoc6, Tph2, Xpo5
